Phenotype: taste/olfaction phenotype (part 2 of 2)
Species: Rattus norvegicus
Database: Rat Genome Database, Mammalian Phenotype annotations
Description: the observable morphological and physiological characteristics of the organs involved in and perception of taste and smell in a mammalian organism that are manifested through development and lifespan
Identifier: MP:0005394
Parent terms: is a mammalian phenotype
Child terms with annotated genes: abnormal olfactory system physiology (2); abnormal gustatory system physiology (1)

Genes whose perturbation gives this phenotype, continued:
- Or4f14: PMID:15057822
- Or1o2b: PMID:15057822
- Or4a72: PMID:15057822
- Or5w16: PMID:15057822
- Olr1564: PMID:15057822
- Or10d5jl: PMID:15057822
- Or5h27b: PMID:15057822
- Or8c11 (olfactory receptor family 8 subfamily C member 11): PMID:15057822
- Or4c102: PMID:15057822
- Or7g33: PMID:15057822
- Or4k35: PMID:15057822
- Or2q1: PMID:15057822
- Or6c202: PMID:15057822
- Or5ae1: PMID:15057822
- Or6c214b: PMID:15057822
- Or5p5b: PMID:15057822
- Or2j3: PMID:15057822
- Or5p78c: PMID:15057822
- Or9g20: PMID:15057822
- Or5m5: PMID:15057822
- Or52e5b: PMID:15057822
- Or10u3b: PMID:15057822
- Or13a26c: PMID:15057822
- Olr1191: PMID:15057822
- Or4k46: PMID:15057822
- Or1f21c: PMID:15057822
- Or2f2: PMID:15057822
- Or6k14b: PMID:15057822
- Or13a26b: PMID:15057822
- Or2w2: PMID:15057822
- Or56b2b: PMID:15057822
- Or6c208b: PMID:15057822
- Or8b1c: PMID:15057822
- Or8b53: PMID:15057822
- Or10z1: PMID:15057822
- Or5ac25 (olfactory receptor family 5 subfamily AC member 25): PMID:15057822
- Olr1563 (olfactory receptor 1563): PMID:15057822
- Or4f60b: PMID:15057822
- Or12k7b: PMID:15057822
- Or1e35b: PMID:15057822
- Or6z7: PMID:15057822
- Or1f20e: PMID:15057822
- Or4c104: PMID:15057822
- Or8b46d: PMID:15057822
- Or8b101: PMID:15057822
- Or1a1: PMID:15057822
- Or13j1: PMID:15057822
- Or52h7: PMID:15057822
- Or8s16: PMID:15057822
- Or12d13: PMID:15057822
- Or13c7: PMID:15057822
- Or8g36: PMID:15057822
- Or14j1: PMID:15057822
- Or5an10: PMID:15057822
- Or8g35: PMID:15057822
- Or1j13b: PMID:15057822
- Or1ad6: PMID:15057822
- Or52u1: PMID:15057822
- Or51f2: PMID:15057822
- Or5p79: PMID:15057822
- Or7g24: PMID:15057822
- Or10x1b (olfactory receptor family 10 subfamily X member 1B): PMID:15057822
- Or4b1d: PMID:15057822
- Or51b17: PMID:15057822
- Or2a5: PMID:15057822
- Or9s23b: PMID:15057822
- Or6c6h: PMID:15057822
- Or51ab3: PMID:15057822
- Or2l13: PMID:15057822
- Or5a21: PMID:15057822
- Or5b107: PMID:15057822
- Or3a1e: PMID:15057822
- Or2ag19b (olfactory receptor family 2 subfamily AG member 19B): PMID:15057822
- Or8g2c: PMID:15057822
- Or4f7b: PMID:15057822
- Or51a25b: PMID:15057822
- Or5w15: PMID:15057822
- Or4c117b: PMID:15057822
- Or7g23: PMID:15057822
- Or5h17b: PMID:15057822
- Or2a7: PMID:15057822
- Or7g20: PMID:15057822
- Or5m9: PMID:15057822
- Or52b2: PMID:15057822
- Or5l14b: PMID:15057822
- Or5w1: PMID:15057822
- Or2ag2b: PMID:15057822
- Or8c13: PMID:15057822
- Or2y1e: PMID:15057822
- Or4a15b: PMID:15057822
- Or13c3e: PMID:15057822
- Or8b56: PMID:15057822
- Or4f47: PMID:15057822
- Or10al7: PMID:15057822
- Or8b46b: PMID:15057822
- Or51l14 (olfactory receptor family 51 subfamily L member 14): PMID:15057822
- Olr35: PMID:15057822
- Or1o1 (olfactory receptor family 1 subfamily O member 1): PMID:15057822
- Or6b3: PMID:15057822
- Or7g34: PMID:15057822
- Olr943: PMID:15057822
- Or1e18: PMID:15057822
- Olr387: PMID:15057822
- Olr1400: PMID:15057822
- Or1l8: PMID:15057822
- Or4x13: PMID:15057822
- Or8g50: PMID:15057822
- Or13c7c: PMID:15057822
- Or4d11: PMID:15057822
- Or4c11: PMID:15057822
- Or4f58: PMID:15057822
- Or13a25 (olfactory receptor family 13 subfamily A member 25): PMID:15057822
- Or52l1: PMID:15057822
- Olr1571: PMID:15057822
- Or8j3: PMID:15057822
- Or5p66b: PMID:15057822
- Or14j3b: PMID:15057822
- Or12j2: PMID:15057822
- Or8b47: PMID:15057822
- Or5bb12: PMID:15057822
- Or51f1f: PMID:15057822
- Or2c1 (olfactory receptor family 2 subfamily C member 1): PMID:15057822
- Or52e15c: PMID:15057822
- Or6k4: PMID:15057822
- Olr1433: PMID:15057822
- Or5an9: PMID:15057822
- Or52b1: PMID:15057822
- Or5al5b: PMID:15057822
- Or51v8b: PMID:15057822
- Or8b1: PMID:15057822
- Or52ab2: PMID:15057822
- Or4c10b: PMID:15057822
- Or2ak5b: PMID:15057822
- Or13a18c: PMID:15057822
- Or4k51: PMID:15057822
- Or9i1b: PMID:15057822
- Or8g37c: PMID:15057822
- Or52s19: PMID:15057822
- Or10ak7e: PMID:15057822
- Or10d5j: PMID:15057822
- Or10ac1: PMID:15057822
- Or7a38b: PMID:15057822
- Or5h27: PMID:15057822
- Or4e1 (olfactory receptor family 4 subfamily E member 2): PMID:15057822
- Or5b12b: PMID:15057822
- Or13c3f: PMID:15057822
- Or4c31: PMID:15057822
- Or4g16: PMID:15057822
- Or2a51: PMID:15057822
- Or6d15b: PMID:15057822
- Or4c31b: PMID:15057822
- Or5b96: PMID:15057822
- Or8b12c: PMID:15057822
- Or14c39: PMID:15057822
- Or8s2: PMID:15057822
- Or1j20: PMID:15057822
- Or5m3: PMID:15057822
- Or11h6: PMID:15057822
- Olr1720: PMID:15057822
- Or8g37b (olfactory receptor family 8 subfamily G member 37B): PMID:15057822
- Or9r3: PMID:15057822
- Or12j2b: PMID:15057822
- Or1n2: PMID:15057822
- Or8g20b: PMID:15057822
- Or4k1: PMID:15057822
- Or6c219: PMID:15057822
- Or1x2b: PMID:15057822
- Or2t47: PMID:15057822
- Or6s1: PMID:15057822
- Or8g52b: PMID:15057822
- Or10ak14b: PMID:15057822
- Or9i14: PMID:15057822
- Or4e5: PMID:15057822
- Or2v2: PMID:15057822
- Olr5: PMID:15057822
- Or56a3b: PMID:15057822
- Or1e28: PMID:15057822
- Or2t48e: PMID:15057822
- Or7h7: PMID:15057822
- Or5w18: PMID:15057822
- Or7e166: PMID:15057822
- Or10j3: PMID:15057822
- Or4a77d: PMID:15057822
- Or12e13b: PMID:15057822
- Or4c125: PMID:15057822
- Or5h25d: PMID:15057822
- Or52s1b: PMID:15057822
- Or7a38c: PMID:15057822
- Or14j6: PMID:15057822
- Or13c3g: PMID:15057822
- Or4c105b: PMID:15057822
- Or7g25: PMID:15057822
- Or5j1 (olfactory receptor family 5 subfamily J member 1): PMID:15057822
- Or2a20: PMID:15057822
- Or14j5c: PMID:15057822
- Or1e25 (olfactory receptor family 1 subfamily E member 25): PMID:15057822
- Or1x2: PMID:15057822
- Or2t35: PMID:15057822
- Or8b57: PMID:15057822
- Or1ad8: PMID:15057822
- Or7g34b: PMID:15057822
- Or11h4: PMID:15057822
- Or5p4: PMID:15057822
- Or5w19: PMID:15057822
- Olr951: PMID:15057822
- Or10d1g: PMID:15057822
- Or4p22d: PMID:15057822
- Or8b42: PMID:15057822
- Or2y1i (olfactory receptor family 2 subfamily Y member 1I): PMID:15057822
- Or13a23: PMID:15057822
- Or9s27: PMID:15057822
- Or13a27c: PMID:15057822
- Or7g26b: PMID:15057822
- Or52e18: PMID:15057822
- Or51b6b: PMID:15057822
- Or4k2: PMID:15057822
- Or51a7b: PMID:15057822
- Or4a66c: PMID:15057822
- Olr220: PMID:15057822
- Or1e23 (olfactory receptor family 1 subfamily E member 23): PMID:15057822
- Or5h17: PMID:15057822
- Or52n1b: PMID:15057822
- Or8b59: PMID:15057822
- Or11h4d: PMID:15057822
- Or52k2: PMID:15057822
- Or4k50: PMID:15057822
- Or13f5l1: PMID:15057822
- Or8k32: PMID:15057822
- Or5af1 (olfactory receptor family 5 subfamily AF member 1): PMID:15057822
- Or1f45: PMID:15057822
- Olr655: PMID:15057822
- Or1f20d: PMID:15057822
- Or14j5b: PMID:15057822
- Or14j3: PMID:15057822
- Or52e8: PMID:15057822
- Or1x2c: PMID:15057822
- Or5b100: PMID:15057822
- Or5aq1: PMID:15057822
- Or51q1d: PMID:15057822
- Olr920: PMID:15057822
- Or4c112b: PMID:15057822
- Or1j10: PMID:15057822
- Olr765: PMID:15057822
- Or51g2: PMID:15057822
- Or2ak6e: PMID:15057822
- Or1e20b: PMID:15057822
- Or2w6: PMID:15057822
- Or8g50b: PMID:15057822
- Or5bh3: PMID:15057822
- Or8b52: PMID:15057822
- Or10h1d: PMID:15057822
- Or5h26: PMID:15057822
- Or1l4b: PMID:15057822
- Or4a71: PMID:15057822
- Or8k20: PMID:15057822
- Or10ab4: PMID:15057822
- Or4a2: PMID:15057822
- Or2h2: PMID:15057822
- Or10j5: PMID:15057822
- Or6b9: PMID:15057822
- Or8b101d: PMID:15057822
- Or5af1b: PMID:15057822
- Or4c29: PMID:15057822
- Or10k2: PMID:15057822
- Or2y11: PMID:15057822
- Or4a66: PMID:15057822
- Or6c69b: PMID:15057822
- Or52ab4 (olfactory receptor family 52 subfamily AB member 4): PMID:15057822
- Or11g27: PMID:15057822
- Or51b4b: PMID:15057822
- Or5g27: PMID:15057822
- Or5ac23b: PMID:15057822
- Olr1049: PMID:15057822
- Or5b99: PMID:15057822
- Or9e1b: PMID:15057822
- Or12e14 (olfactory receptor family 12 subfamily E member 14): PMID:15057822
- Or6c2b: PMID:15057822
- Or5p1: PMID:15057822
- Or4c99: PMID:15057822
- Or8g18e: PMID:15057822
- Or6d15: PMID:15057822
- Or13a1: PMID:15057822
- Or8c19: PMID:15057822
- Or4f15: PMID:15057822
- Or6e1: PMID:15057822
- Or8g18c: PMID:15057822
- Or1j8b (olfactory receptor family 1 subfamily J member 8B): PMID:15057822
- Or8g35b: PMID:15057822
- Or1e22: PMID:15057822
- Or52e4: PMID:15057822
- Or4p18b: PMID:15057822
- Or6c6b: PMID:15057822
- Or5ap2: PMID:15057822
- Olr1057 (olfactory receptor 1057): PMID:15057822
- Or7e173: PMID:15057822
- Or6c70: PMID:15057822
- Or4c107: PMID:15057822
- Or56b1: PMID:15057822
- Or8u8: PMID:15057822
- Or5m8: PMID:15057822
- Or5aq7b: PMID:15057822
- Or8k16b: PMID:15057822
- Or10d4b: PMID:15057822
- Or2g25: PMID:15057822
- Or4p4: PMID:15057822
- Or6c33 (olfactory receptor family 6 subfamily C member 33): PMID:15057822
- Or14a258: PMID:15057822
- Or13a27e: PMID:15057822
- Or6k6 (olfactory receptor family 6 subfamily K member 6): PMID:15057822
- Or12j3: PMID:15057822
- Or5af1c: PMID:15057822
- Or13a18b: PMID:15057822
- Or1f19: PMID:15057822
- Or2aj4b: PMID:15057822
- Or52n2b: PMID:15057822
- Or1e21: PMID:15057822
- Or5p76b: PMID:15057822
- Or5an1: PMID:15057822
- Or52ac1: PMID:15057822
- Or5b124: PMID:15057822
- Or1f21b: PMID:15057822
- Or5p60d: PMID:15057822
- Or4a77b: PMID:15057822
- Or8b53b: PMID:15057822
- Or52n4: PMID:15057822
- Or14j3e: PMID:15057822
- Or5aq6: PMID:15057822
- Or14j5e: PMID:15057822
- Or10al6: PMID:15057822
- Or7h7b: PMID:15057822
- Or52z14: PMID:15057822
- Or11m3: PMID:15057822
- Or10j27 (olfactory receptor family 10 subfamily J member 27): PMID:15057822
- Or5d47: PMID:15057822
- Or1f29: PMID:15057822
- Olr1177: PMID:15057822
- Or7g22: PMID:15057822
- Or10ag59b: PMID:15057822
- Or2ak5: PMID:15057822
- Or8b1b: PMID:15057822
- Or5p50 (olfactory receptor family 5 subfamily P member 50): PMID:15057822
- Or9s13: PMID:15057822
- Or4d2: PMID:15057822
- Or11h4c: PMID:15057822
- Or5m10b (olfactory receptor family 5 subfamily M member 10B): PMID:15057822
- Or8g17d (olfactory receptor family 8 subfamily G member 17D): PMID:15057822
- Or51a42: PMID:15057822
- Or2k2: PMID:15057822
- Or8b54c: PMID:15057822
- Or10al5b: PMID:15057822
- Or5aq1b: PMID:15057822
- Or8u3 (olfactory receptor family 8 subfamily U member 3): PMID:15057822
- Or4m1: PMID:15057822
- Or8b50: PMID:15057822
- Or4p22e: PMID:15057822
- Or52a20: PMID:15057822
- Or6p1: PMID:15057822
- Or5b123: PMID:15057822
- Or8g20: PMID:15057822
- Or6f1: PMID:15057822
- Or8k30b: PMID:15057822
- Olr1610: PMID:15057822
- Or4f61b: PMID:15057822
- Or9q2: PMID:15057822
- Or9r3b: PMID:15057822
- Or4a80: PMID:15057822
- Or4c52: PMID:15057822
- Or4f61d: PMID:15057822
- Or52h1: PMID:15057822
- Or52h2: PMID:15057822
- Olr1143: PMID:15057822
- Or1o11b: PMID:15057822
- Or12d2b: PMID:15057822
- Or5an1b: PMID:15057822
- Or6c1h: PMID:15057822
- Or1e31: PMID:15057822
- Or6k14: PMID:15057822
- Or4c116: PMID:15057822
- Or2t48d: PMID:15057822
- Or2b4: PMID:15057822
- Or10w1: PMID:15057822
- Or7g25c: PMID:15057822
- Or9k7: PMID:15057822
- Or7d11: PMID:15057822
- Or8g2 (olfactory receptor family 8 subfamily G member 2): PMID:15057822
- Or6c202e: PMID:15057822
- Or52e51: PMID:15057822
- Or8b9: PMID:15057822
- Or52e7: PMID:15057822
- Or8k25: PMID:15057822
- Or7a44: PMID:15057822
- Or1j1: PMID:15057822
- Or1x2d: PMID:15057822
- Or10ak13: PMID:15057822
- Or14a257b: PMID:15057822
- Olr1092: PMID:15057822
- Or2t44b: PMID:15057822
- Or5h26b: PMID:15057822
- Or8b3: PMID:15057822
- Or4c105: PMID:15057822
- Or2y1h: PMID:15057822
- Or8g30: PMID:15057822
- Or2t29: PMID:15057822
- Or1e32 (olfactory receptor family 1 subfamily E member 32): PMID:15057822
- Or7g23c: PMID:15057822
- Or5d40: PMID:15057822
- Or51a7: PMID:15057822
- Or8b101c: PMID:15057822
- Olr1471: PMID:15057822
- Or6d12c: PMID:15057822
- Or52h9: PMID:15057822
- Or4c109: PMID:15057822
- Or10aa3: PMID:15057822
- Or52x1: PMID:15057822
- Or4l1: PMID:15057822
- Or5ac15: PMID:15057822
- Or10a4: PMID:15057822
- Or11n2: PMID:15057822
- Or10d1b: PMID:15057822
- Or6al1: PMID:15057822
- Or11g24: PMID:15057822
- Or8h7b: PMID:15057822
- Or4c127 (olfactory receptor family 4 subfamily C member 127): PMID:15057822
- Or2ag19: PMID:15057822
- Or4a69: PMID:15057822
- Or5h25: PMID:15057822
- Or8c9 (olfactory receptor family 8 subfamily C member 9): PMID:15057822
- Or10j3b: PMID:15057822
- Or51a39: PMID:15057822
- Or2t6: PMID:15057822
- Or6c68: PMID:15057822
- Or4k48b: PMID:15057822
- Or10a3: PMID:15057822
- Or8c20: PMID:15057822
- Or4a70: PMID:15057822
- Or10ag54b: PMID:15057822
- Or11a4: PMID:15057822
- Or14c39b: PMID:15057822
- Or8b44b: PMID:15057822
- Or4k52: PMID:15057822
- Or13c9: PMID:15057822
- Or12d14b: PMID:15057822
- Or5b106: PMID:15057822
- Or2y13: PMID:15057822
- Or4c109b (olfactory receptor family 4 subfamily C member 109B): PMID:15057822
- Olr1537: PMID:15057822
- Or12e9: PMID:15057822
- Or5aq1d: PMID:15057822
- Or52e15b: PMID:15057822
- Or11g2: PMID:15057822
- Or1o2e: PMID:15057822
- Or1j16: PMID:15057822
- Or5ac21: PMID:15057822
- Or52n4d: PMID:15057822
- Or8h10: PMID:15057822
- Or5an6: PMID:15057822
- Or2ak6c: PMID:15057822
- Or8g36b: PMID:15057822
- Or2av9: PMID:15057822
- Or10ag57: PMID:15057822
- Or4f14e: PMID:15057822
- Or52r1c: PMID:15057822
- Olr1093: PMID:15057822
- Or8b51b: PMID:15057822
- Or8c16c: PMID:15057822
- Or6c212: PMID:15057822
- Or7e169: PMID:15057822
- Or52z1: PMID:15057822
- Olr1675 (olfactory receptor 1675): PMID:15057822
- Olr1198: PMID:15057822
- Or6aa1b: PMID:15057822
- Or14j10b: PMID:15057822
- Or6b2b: PMID:15057822
- Or4f57: PMID:15057822
- Olr947: PMID:15057822
- Or5k14: PMID:15057822
- Or4s2: PMID:15057822
- Or10ag58: PMID:15057822
- Or6d13: PMID:15057822
- Or6c203: PMID:15057822
- Or5h24b: PMID:15057822
- Or5p78: PMID:15057822
- Or8b1d: PMID:15057822
- Or10a2: PMID:15057822
- Or8b51: PMID:15057822
- Or1f30: PMID:15057822
- Olr952: PMID:15057822
- Or7a39: PMID:15057822
- Or6b2: PMID:15057822
- Or5i1: PMID:15057822
- Or10al4c: PMID:15057822
- Or8g24: PMID:15057822
- Or13a27b: PMID:15057822
- Or1e33: PMID:15057822
- Or7c19: PMID:15057822
- Or4f14f: PMID:15057822
- Or5d20: PMID:15057822
- Or7e169c: PMID:15057822
- Or5m11: PMID:15057822
- Or13c3c: PMID:15057822
- Or4a47: PMID:15057822
- Olr995: PMID:15057822
- Or52z13: PMID:15057822
- Olr520: PMID:15057822
- Or1f26: PMID:15057822
- Or6b13: PMID:15057822
- Or7g35: PMID:15057822
- Or52ae8: PMID:15057822
- Or12k7: PMID:15057822
- Olr1585: PMID:15057822
- Or4c129: PMID:15057822
- Or3a1f: PMID:15057822
- Or5w20: PMID:15057822
- Or4p18: PMID:15057822
- Or9g3: PMID:15057822
- Or5p81: PMID:15057822
- Or2n1i: PMID:15057822
- Or4d5: PMID:15057822
- Or2r3b: PMID:15057822
- Or1o11: PMID:15057822
- Or10d4c: PMID:15057822
- Or2y1g: PMID:15057822
- Or7g89: PMID:15057822
- Or12d2: PMID:15057822
- Or4a78: PMID:15057822
- Or9q1 (olfactory receptor family 9 subfamily Q member 1): PMID:15057822
- Or13p4: PMID:15057822
- Or6c6i: PMID:15057822
- Or5b104: PMID:15057822
- Or1e1e: PMID:15057822
- Or52n1: PMID:15057822
- Or6c3: PMID:15057822
- Or5b116b: PMID:15057822
- Or52s6: PMID:15057822
- Or5b3: PMID:15057822
- Or5g24: PMID:15057822
- Or5k15: PMID:15057822
- Olr1451: PMID:15057822
- Or8d6 (olfactory receptor family 8 subfamily D member 6): PMID:15057822
- Or4a81: PMID:15057822
- Or2t45: PMID:15057822
- Or8g28: PMID:15057822
- Or8b8: PMID:15057822
- Or2ak5e: PMID:15057822
- Or7a41: PMID:15057822
- Or7g23e: PMID:15057822
- Or10w3: PMID:15057822
- Or2a25: PMID:15057822
- Olr1102: PMID:15057822
- Or5p76: PMID:15057822
- Or52m1: PMID:15057822
- Or4c35: PMID:15057822
- Olr1481: PMID:15057822
- Or6c8: PMID:15057822
- Or5p68 (olfactory receptor family 5 subfamily P member 68): PMID:15057822
- Or6c7: PMID:15057822
- Or2t47e: PMID:15057822
- Or9g4: PMID:15057822
- Or10ag52: PMID:15057822
- Or7g23b: PMID:15057822
- Or51v14: PMID:15057822
- Or2ag13: PMID:15057822
- Or7d12: PMID:15057822
- Or52p1: PMID:15057822
- Or2l13c: PMID:15057822
- Or8h9: PMID:15057822
- Or4x6: PMID:15057822
- Or4c108: PMID:15057822
- Or5be3: PMID:15057822
- Or6c6f (olfactory receptor family 6 subfamily C member 6F): PMID:15057822
- Or11j4: PMID:15057822
- Or5al7: PMID:15057822
- Or5w13b: PMID:15057822
- Or1i2: PMID:15057822
- Or5t9: PMID:15057822
- Or51b6: PMID:15057822
- Or13n4b: PMID:15057822
- Or5w22: PMID:15057822
- Or11l3: PMID:15057822
- Or1f21: PMID:15057822
- Or1j13: PMID:15057822
- Or9g19: PMID:15057822
- Or5t9b: PMID:15057822
- Or52e15: PMID:15057822
- Or5d41b: PMID:15057822
- Or1j15: PMID:15057822
- Or5ak25: PMID:15057822
- Olr1500: PMID:15057822
- Or6c88 (olfactory receptor family 6 subfamily C member 88): PMID:15057822
- Or4f52: PMID:15057822
- Or4c1: PMID:15057822
- Or2w1: PMID:15057822
- Olr1096: PMID:15057822
- Or8c18: PMID:15057822
- Or4f59: PMID:15057822
- Or1f19e: PMID:15057822
- Or10d3: PMID:15057822
- Or5p69: PMID:15057822
- Or14j15: PMID:15057822
- Or6d14: PMID:15057822
- Or4p20: PMID:15057822
- Or1o2c: PMID:15057822
- Olr1090: PMID:15057822
- Or4k49: PMID:15057822
- Or1n1b: PMID:15057822
- Olr703: PMID:15057822
- Or2a14: PMID:15057822
- Or52a5: PMID:15057822
- Or2d4: PMID:15057822
- Or13g1 (olfactory receptor family 13 subfamily G member 1): PMID:15057822
- Or8i2: PMID:15057822
- Or51a25: PMID:15057822
- Or52p2: PMID:15057822
- Or6z3: PMID:15057822
- Or51ag1: PMID:15057822
- Or6b6: PMID:15057822
- Or1s2: PMID:15057822
- Or9r3c: PMID:15057822
- Or6c35f: PMID:15057822
- Or9s14: PMID:15057822
- Or9s15: PMID:15057822
- Or52n20: PMID:15057822
- Or51s1: PMID:15057822
- Or8j3b: PMID:15057822

Further genes annotated to more specific terms (3):
Adcy3, Cckar, Cftr
